Gene set: G402
Species: Homo sapiens
Database: Enrichr library ARCHS4 Cell-lines
Set type: genes most highly and specifically expressed in a cell line or tissue across uniformly processed public RNA-seq samples
Resource: http://amp.pharm.mssm.edu/archs4

Genes (2393):
A4GNT, ABCA1, ABCA2, ABCA3, ABCA4, ABCB9, ABCC1, ABCC3, ABCD2, ABCG4, ABHD12B, ABHD17AP6, ABI2, ACAA2, ACAD11, ACOT2, ACSS1, ACTA2, ACTBP1, ACTBP2, ACTBP9, ACTG1P1, ACTG1P12, ACTG1P15, ACTG1P19,
ACTG1P22, ACTRT3, ADAM11, ADAM17, ADAM21, ADAM3A, ADAM9, ADAMTS10, ADAMTS13, ADAMTS15, ADAMTS18, ADAMTS20, ADAMTS7, ADAMTS7P1, ADAMTS7P3, ADAMTSL1, ADCY3, ADCY7, ADCY8, ADGRB1, ADGRB2, ADGRE5, ADGRG1, ADGRL1, ADH1A,
ADH5P2, ADHFE1, ADIPOR1P1, AFF3, AFG3L2P1, AGAP2, AGBL2, AGGF1P1, AGGF1P10, AGGF1P2, AGGF1P3, AGMO, AGPAT4, AHNAK2, AIFM3, AJAP1, AK2P2, AK4P3, AK8, AKAP6, AKR1C6P, AKR1E2, ALG1L12P, ALG1L6P, ALG1L9P,
ALMS1P1, ALOX12B, ALX4, AMY2A, ANGPTL4, ANK1, ANK2, ANKAR, ANKFN1, ANKK1, ANKRD18CP, ANKRD2, ANKRD20A11P, ANKRD20A7P, ANKRD20A9P, ANKRD24, ANKRD30B, ANKRD31, ANKRD34A, ANKRD6, ANO5, ANP32AP1, ANXA2P1, ANXA4, AP1S3,
APBA1, APCDD1L, APLNR, APLP1, APMAP, APOBEC3B, APOBEC3C, APOBEC3F, APOBEC3H, APOE, AQP7P3, ARHGAP28, ARHGAP29, ARHGAP31, ARHGAP32, ARHGAP42, ARHGAP42P2, ARHGAP42P5, ARHGAP5, ARHGEF10, ARHGEF10L, ARL4C, ARL5AP3, ARL9, ARMC12,
ARMC9, ARMCX7P, ARMS2, ARSA, ARX, ASAP1, ASB5, ASB9P1, ASCL5, ASIC3, ASMTL, ASNSP3, ASPH, ASPHD1, ASPRV1, ASS1P2, ATOH8, ATP10A, ATP11A, ATP2A1, ATP2B4, ATP5F1AP2, ATP5F1AP3, ATP5F1EP2, ATP5PDP2,
ATP5PDP3, ATP6V1B1, ATP6V1G2, ATP6V1G2-DDX39B, ATP8B2, AUTS2, AWAT2, AZIN2, AZU1, B4GALNT1, B9D1, BACE1, BAHD1, BANF1P2, BAX, BBC3, BBS10, BBS5, BCAS4, BCAT2, BCKDHB, BCL7C, BCL9, BCRP3, BDNF,
BEGAIN, BEST4, BIVM, BMERB1, BMP8B, BMPR1AP1, BMPR1AP2, BMPR2, BMS1P10, BMS1P13, BMS1P15, BMS1P9, BNIP3P1, BNIP3P5, BOK, BPIFA1, BPIFB1, BPIFB2, BPIFB4, BPIFB6, BRINP3, BRSK1, BSNDP3, BST2, BTBD16,
BTBD8, BTF3L4P3, BTF3P8, BTG1, BTN3A3, BZW1P1, BZW2, C13orf42, C1D, C1DP1, C1GALT1P3, C1orf216, C1QL4, C1QTNF8, C1R, C5AR1, C6, C7, CA11, CA14, CACNA1E, CACNA1G, CACNA1S, CACNB1, CACNG4,
CADM2, CADM4, CALB1, CALCB, CALCR, CALCRL, CALM2P4, CALML6, CALR4P, CALY, CAMK1, CAND2, CAP1, CAP1P2, CAPN3, CARD19, CARNS1, CASTOR1, CASZ1, CAT, CATIP, CAVIN4, CBARP, CBLN2, CBLN3,
CBX1P2, CBX6, CBY3, CCDC102A, CCDC102B, CCDC144A, CCDC144BP, CCDC150P1, CCDC166, CCDC179, CCDC184, CCDC188, CCDC40, CCDC74A, CCDC74B, CCDC8, CCDC85A, CCDC87, CCDC88A, CCIN, CCKBR, CCL20, CCL24, CCL25, CCL26,
CCL27, CCNYL1, CD207, CD4, CD70, CD8A, CD99L2, CDC42EP3, CDC42EP5, CDC42P3, CDC42P4, CDCP2, CDH10, CDH11, CDH12, CDH17, CDHR3, CDIP1, CDK2AP1, CDK5R2, CDK7P1, CDON, CEACAM3, CEACAMP5, CELF6,
CELSR3, CEND1, CENPCP1, CEP170P1, CEP68, CEP85L, CERCAM, CES5A, CES5AP1, CFAP184, CFAP206, CFAP36, CFL1P2, CFL1P6, CFL2, CGB5, CGB7, CGB8, CGREF1, CHAD, CHCHD10, CHD5, CHGB, CHI3L2, CHIA,
CHIC2, CHL1, CHMP3, CHN1, CHODL, CHRD, CHRDL2, CHRM4, CHRNA9, CHST10, CHST13, CHST3, CHST7, CHST8, CIB2, CIB4, CIBAR1, CIBAR1P1, CIBAR2, CIC, CICP16, CILP, CITED1, CKLF-CMTM1, CKM,
CLCF1, CLCNKA, CLDN18, CLDN9, CLEC4F, CLGN, CLHC1, CLIP4, CLUHP10, CLUHP4, CLYBL, CMTM1, CMTM3, CMTM7, CNDP1, CNIH2, CNN1, CNN2P1, CNN2P4, CNPY4, CNTN5, CNTNAP1, COL11A1, COL11A2, COL12A1,
COL16A1, COL17A1, COL18A1, COL1A1, COL1A2, COL22A1, COL26A1, COL3A1, COL5A2, COL5A3, COL9A2, COLEC10, COLEC12, COLGALT1, COLQ, COMMD1, COQ8B, CORO1A, COX8C, CPE, CPNE5, CPNE7, CPSF1P1, CPSF4L, CPT1C,
CRACD, CRAT, CRB2, CREB3L1, CRH, CRHBP, CRIP2, CRLF1, CROCCP1, CRPPA, CRTAP, CRYAB, CRYBB2, CSNK2A3, CSPG4, CSPG4P5, CTAGE11P, CTAGE7P, CTBP2P7, CTBP2P8, CTF1, CTF2P, CTSO, CTXN1, CTXN2,
CUBN, CX3CL1, CXCL6, CXXC4, CXXC5, CYCSP45, CYCSP51, CYP26A1, CYP26B1, CYP2D6, CYP2D7, CYP3A43, CYP4F27P, CYS1, CYSLTR2, DAG1, DAND5, DAPL1, DAW1, DBN1, DCDC2B, DCLK1, DCLK2, DCN, DCSTAMP,
DDAH2, DDX50P2, DDX55P1, DEFB109B, DENND5A, DENND6B, DGCR5, DGKE, DGKI, DHDH, DHH, DHX40P1, DHX58, DHX8, DIRAS1, DIRAS3, DIRC3, DISP2, DKK2, DKK3, DKKL1, DLEU7, DLG4, DLGAP1, DLK2,
DNAAF10, DNAAF19, DNAH10, DNAH5, DNAH6, DNAH7, DNAI1, DNAJA1P2, DNAJA1P3, DNAJC19P9, DNAJC22, DNASE2, DNM1P51, DNM3, DOK4, DOK6, DPYS, DRC1, DRD2, DRICH1, DTD2, DUXAP8, DYNC2H1, DYRK1B, DYSF,
DZIP1, DZIP1L, EBF1, EBI3, ECE1, ECHDC3, EDA2R, EDN1, EDN3, EDNRA, EEA1, EEF1A1P1, EEF1A1P10, EEF1A1P11, EEF1A1P12, EEF1A1P14, EEF1A1P15, EEF1A1P16, EEF1A1P19, EEF1A1P2, EEF1A1P21, EEF1A1P22, EEF1A1P24, EEF1A1P25, EEF1A1P26,
EEF1A1P27, EEF1A1P28, EEF1A1P29, EEF1A1P3, EEF1A1P33, EEF1A1P34, EEF1A1P36, EEF1A1P38, EEF1A1P4, EEF1A1P42, EEF1A1P6, EEF1A1P7, EEF1A1P8, EEF1A1P9, EEF1B2P2, EEF1B2P4, EEF1B2P6, EEF1DP1, EEF1DP4, EEF1GP1, EEF1GP5, EEPD1, EFCAB8, EFEMP2, EFNA5,
EFNB3, EFR3B, EGF, EHD2, EHD3, EIF2S2P4, EIF3EP1, EIF3FP3, EIF3L, EIF3LP1, EIF3LP3, EIF4A1P10, EIF4A1P2, EIF4A1P4, EIF4A2P1, EIF4A2P3, EIF4BP2, EIF4BP3, EIF4BP7, EIF4BP8, ELANE, ELL3, ELMOD1, ELOCP21, EMC1,
EMID1, EML1, EMP1, EMP3, EMX2, ENAH, ENHO, ENKUR, ENO1P4, ENO3, ENPEP, ENPP7P10, ENPP7P12, ENPP7P2, ENPP7P6, ENPP7P7, ENTPD6, EOMES, EPHA7, EPHB2, EPHX1, EPYC, ERAP2, ERBB2, ERBB4,
ERC1, ERICH6, ESPNL, EVC, EVC2, EXOSC3P1, EXTL1, EYA4, F5, F8A3, FADS2B, FAHD2CP, FAM106A, FAM106C, FAM131C, FAM151A, FAM156B, FAM161A, FAM167B, FAM168A, FAM171B, FAM178B, FAM180A, FAM182B, FAM187A,
FAM218A, FAM220CP, FAM50B, FAM53A, FAM86B1, FAM86B2, FAM86B3P, FAM86HP, FAM86JP, FAM90A1, FAM90A11, FAM90A12, FAM90A20, FAM90A24, FAM90A25P, FAM90A26, FAM90A2P, FAM9C, FAR2P1, FARP2, FBLL1, FBN1, FBP2P1, FBXL2, FBXL7,
FBXL9P, FBXO17, FBXO2, FBXO27, FBXO36, FBXO43, FBXO44, FBXW11P1, FCGBP, FCHO1, FCN3, FDX1, FER1L4, FGD1, FGF1, FGF14, FGF2, FGF20, FGFR1, FIP1L1, FKBP10, FKBP1B, FKBP7, FKBP9, FKBP9P1,
FLNA, FLRT1, FLRT2, FMNL2, FMO2, FMO4, FNDC1, FNDC3B, FNDC4, FOXE1, FOXP3, FOXS1, FRMD4A, FRMD8, FSCB, FSCN2, FSD1, FTCDNL1, FTH1P11, FTH1P23, FTH1P3, FTH1P4, FTH1P7, FTLP15, FTLP2,
FUT8, FZD2, GAA, GABRA5, GABRD, GABRP, GAL3ST2, GALC, GALNS, GALNT17, GALNT18, GALNT9, GALR3, GAPDHP22, GAPDHP37, GAPDHP40, GAPDHP46, GAPDHP63, GAPDHP74, GARIN1A, GAS2, GAS2L1, GAS2L1P2, GAS2L2, GASK1B,
GCG, GCNT4, GCSHP2, GDF1, GDF10, GDF6, GEM, GEMIN8P4, GGACT, GGN, GGT1, GGT2P, GGT3P, GGT4P, GGT5, GGT7, GGTA1P, GGTLC2, GGTLC4P, GHRH, GIGYF2, GIPR, GJA3, GJC2, GLI1,
GLI2, GLIPR1, GLIPR1L1, GLIPR2, GLIS3, GLRA2, GLRB, GLS, GLT8D1, GLUD2, GNA14, GNAI2, GNAT1, GNAZ, GNG12, GOLGA2P2Y, GOLGA2P3Y, GOLM1, GP2, GPAA1P1, GPAA1P2, GPAT3, GPC1, GPHN, GPM6B,
GPR153, GPR158, GPR162, GPR17, GPR173, GPR179, GPR19, GPR20, GPR62, GPR84, GPRASP1, GPS2P1, GPSM1, GPX1P1, GRAMD1C, GRAMD4, GRAP, GRAPL, GRHL3, GRIA1, GRIA2, GRID2, GRIFIN, GRIK5, GRIN2C,
GRIN3B, GRK5, GRK6P1, GRM4, GRM5, GSG1, GSN, GSPT2, GSTA1, GSTA2, GSTA3, GSTA4, GSTA8P, GSX2, GTF2I, GUCY1A2, H1-9P, H6PD, HACD1, HADHB, HAND1, HAPLN3, HAPLN4, HAUS4P1, HAUS6P3,
HBQ1, HCG4P3, HCG4P5, HCRTR2, HDX, HEATR5A, HERC2P3, HERC2P7, HES7, HESX1, HEYL, HFE, HGSNAT, HHAT, HHIP, HHIPL2, HHLA1, HHLA2, HIF3A, HIPK4, HJURP, HLA-DMB, HLA-K, HMCN1, HMG20B,
HMGB1P1, HMGB1P10, HMGB1P20, HMGB1P3, HMGB1P31, HMGB1P38, HMGB1P5, HMGB1P8, HMGB3P22, HMGB3P7, HMGN1P20, HMGN1P35, HMOX1, HNMT, HNRNPA1P11, HNRNPA1P12, HNRNPA1P13, HNRNPA1P20, HNRNPA1P21, HNRNPA1P23, HNRNPA1P25, HNRNPA1P26, HNRNPA1P27, HNRNPA1P28, HNRNPA1P30,
HNRNPA1P35, HNRNPA1P36, HNRNPA1P38, HNRNPA1P41, HNRNPA1P42, HNRNPA1P43, HNRNPA1P44, HNRNPA1P46, HNRNPA1P47, HNRNPA1P52, HNRNPA1P55, HNRNPA1P57, HNRNPA1P6, HNRNPA1P60, HNRNPA1P61, HNRNPA1P64, HNRNPA1P67, HNRNPA1P69, HNRNPA1P7, HNRNPA1P71, HNRNPA3P1, HNRNPA3P10, HNRNPA3P12, HNRNPA3P3, HNRNPA3P5,
HNRNPCP3, HNRNPKP3, HNRNPKP4, HOGA1, HOXB2, HOXC4, HOXC5, HOXC6, HOXC8, HOXC9, HPCAL4, HPD, HRCT1, HS3ST2, HS6ST1, HS6ST1P1, HSD11B1, HSD11B1L, HSD17B1, HSD17B1P1, HSD17B3, HSP90AA6P, HSP90AB2P, HSP90B3P, HSPA8P1,
HSPA9P1, HSPB1, HSPB1P1, HSPB2, HSPB7, HSPD1P1, HSPD1P3, HSPE1P21, HSPE1P3, HSPG2, HTR3C, HTR6, HTRA1, HYAL2, HYDIN, HYDIN2, IAH1, ICA1L, ICAM5, ID1, ID3, ID4, IER5, IFFO2, IFI27L2,
IFITM2, IFNGR2, IFT27, IGFBP2, IGFBP3, IGFBP5, IGFL1, IGFL1P1, IGFL2, IGFL3, IGFN1, IGKV1OR2-108, IL12A, IL13RA1, IL17D, IL17RD, IL1R1, IL1R2, IL1RAPL1, IL27RA, IL6STP1, IMPG2, INA, INCA1, INHCAP,
INKA1, INO80B-WBP1, INSL3, INSRR, INTS3, IP6K3, IPO8P1, IQSEC3, ISLR, ISLR2, ITGA10, ITGB1, ITGBL1, ITIH4, ITPRIPL2, IVD, IZUMO1R, JAK3, JAM2, JOSD2, JPH2, JPH4, KANK2, KANK3, KAZALD1,
KCNA4, KCNF1, KCNG3, KCNG4, KCNH1, KCNH3, KCNH4, KCNIP3, KCNK12, KCNK3, KCNK4, KCNK9, KCNMA1, KCNN4, KCNS2, KCTD18, KCTD20, KIAA0319, KIAA1549L, KIAA1755, KIF21B, KIF26B, KIF28P, KIF3C, KIF4B,
KIF5A, KIF7, KIFAP3, KIRREL1, KISS1, KL, KLF2P1, KLF6, KLHDC1, KLHL41, KLK13, KLK14, KLK5, KNDC1, KREMEN2, KRR1, KRT10, KRT12, KRT13, KRT18P17, KRT18P28, KRT18P51, KRT20, KRT23, KRT28,
KRT32, KRT40, KRT6A, KRT6B, KRT75, KRT8P11, KRT8P14, KRT8P22, KRT8P26, KRT8P30, KRT8P45, KRT8P47, KRT8P7, KRT8P9, KRTAP5-8, KRTAP9-6, KSR2, KYNUP2, L3HYPDH, L3MBTL4, LAG3, LAMA1, LAMB2, LAMB4, LAMC3,
LAMP1, LAMP5, LANCL1, LAP3P2, LAPTM4A, LAPTM4BP1, LARP6, LDB3, LDHAP2, LDHAP3, LDHAP4, LDHAP5, LDHAP7, LDHD, LDLRAD2, LDLRAD3, LEFTY2, LETM1P2, LGALS1, LGALSL, LGI2, LGMNP1, LGR6, LHX1, LIF,
LIMK2, LIMS1, LIMS2, LIMS3, LIMS4, LIN28A, LINC00265-2P, LINC00598, LIPG, LITAF, LIX1L, LMAN2L, LMTK3, LOC102724560, LONRF2, LOXL1, LOXL2, LOXL4, LPIN1, LRFN1, LRFN3, LRFN4, LRMDA, LRP1, LRRC15,
LRRC24, LRRC27, LRRC32, LRRC37A, LRRC4B, LRRC53, LRRC55, LRRC66, LRRC72, LRRC73, LRRC75B, LRRC8D, LRRIQ3, LRRK1, LRRK2, LTBP2, LTBP4, LTC4S, LTK, LUM, LURAP1, LY6D, LYPLA1P3, LYRM9, LYST,
MACIR, MAGED1, MAL, MAML3, MAMSTR, MAN2B2, MAP1LC3A, MAP1LC3B2, MAP2, MAP3K12, MAP3K14, MAP3K7, MAP6, MAP6D1, MAP9, MAPK11, MAPKBP1, MARCHF4, MARK3P1, MARVELD1, MATN2, MC4R, MCHR1, MCTP2, MDGA1,
MDH1B, MDS2, ME3, MED13L, MEGF11, MEGF8, MEIOB, MEIS1, MEIS3, MEIS3P1, MEIS3P2, MELTF, MEOX1, MEOX2, METRN, METTL27, METTL8, METTL8P1, MFAP3L, MFAP4, MFGE8, MFSD2A, MGAT3, MICAL1, MICAL2,
MICALL1, MICOS10-NBL1, MICOS10P3, MICU3, MIMS3P, MIR1915HG, MKI67P1, MLIP, MLLT11, MLN, MMP10, MMP12, MMP16, MMP25, MMP28, MMP3, MN1, MOK, MORF4, MORN5, MPRIP, MPRIPP1, MPV17, MRAS, MRO,
MROH7, MROH7-TTC4, MROH9, MRPL30P1, MRPL35P2, MRPL35P4, MRPL3P1, MRPL49P2, MRPS36P1, MSANTD3-TMEFF1, MSH4, MSR1, MSRA, MSRB3, MSTN, MT1F, MTATP6P15, MTATP6P2, MTCO1P17, MTCO1P2, MTCO1P22, MTCO2P15, MTCO2P22, MTCO3P15, MTMR11,
MTMR9LP, MTND4P35, MTND4P9, MTND5P10, MTND5P12, MTND5P21, MTND6P22, MTND6P3, MTND6P4, MTNR1B, MTRNR2L3, MTX1LP, MUC16, MUC20P1, MXD4, MXRA7, MXRA8, MYBL1, MYCBPAP, MYCL, MYCT1, MYL10, MYL7, MYL9, MYLK2,
MYO9B, MYOD1, MYOF, MYOM3, MYOT, MZT2B, NAB1, NACA3P, NACAD, NACAP2, NALCN, NANOS1, NANOS2, NAP1L1, NAP1L1P1, NAP1L1P3, NAP1L3, NAP1L4P3, NAV1, NAV3, NBEA, NBEAL1, NDP, NDRG4, NDST1,
NDST3, NDUFA10, NEBL, NECAB2, NEFH, NEK11, NEK4P2, NEK9, NEMP2, NEXN, NFASC, NFE2, NFE2L3P1, NFIX, NGF, NGFR, NHLRC1, NHSL2, NIPAL2, NIPSNAP3B, NISCH, NKAIN3, NLGN1, NLGN2, NLN,
NLRP2, NLRP2B, NMD3P1, NME3, NME4, NMUR2, NOG, NOP56P1, NOP56P3, NOTCH1, NOTCH3, NOTCH4, NPAS4, NPEPL1, NPHP1, NPHP3-ACAD11, NPHS1, NPIPA8, NPIPB6, NPIPB8, NPM1P12, NPM1P23, NPM1P29, NPM1P46, NPM1P6,
NPM1P8, NPTX2, NPY4R, NR2F2, NR4A3, NRBP2, NRP1, NRXN2, NT5C1B, NT5C3AP1, NT5CP1, NTF4, NTN1, NTN5, NTRK3, NUDT12, NUDT19P5, NUMBL, NUP210P3, NWD1, NXPH1, NXPH2, NXPH3, NYAP1, OCA2,
OCM, ODAD3, ODAD4, ODF1, OLFM2, OLFM3, OLFM4, OPRL1, OPTC, OR13E1P, OR13J1, OR2C1, OR2S1P, OR4A14P, OR7E13P, OR7E2P, OR7E33P, OR7E55P, OR7E7P, OR7M1P, OSBPL8, OSR1, OSR2, OTOGL, OTOL1,
OTUD3, OXTR, P2RX3, P2RX5, P3H1, P3H3, P3H4, P4HA3, P4HTM, PABPC1P4, PABPC3, PABPC5, PACRG, PADI1, PADI2, PAFAH2, PAK6, PALM3, PAMR1, PAOX, PAPPA, PAQR7, PARP1P1, PARP3, PARP4P2,
PARVB, PAX8, PCBP4, PCDH10, PCDH15, PCDHA13, PCDHA2, PCDHA3, PCDHA8, PCDHA9, PCDHB10, PCDHB11, PCDHB12, PCDHB14, PCDHB16, PCDHB2, PCDHB3, PCDHB4, PCDHB9, PCDHGA7, PCDHGB7, PCDHGB9P, PCDHGC3, PCNAP3, PCNPP5,
PCOLCE, PCSK1N, PDCL3P5, PDE1A, PDE4D, PDE8B, PDGFB, PDGFC, PDGFD, PDGFRA, PDGFRB, PDIA5, PDK2, PDLIM7, PDS5B, PDYN, PDZPH1P, PEDS1-UBE2V1, PEG10, PELI1, PERM1, PEX11G, PFN1P6, PFN2, PFN4,
PGAM1P2, PGAP1, PGAP6, PGGHG, PHB1P13, PHB1P3, PHLDA1, PHLDA3, PHLDB1, PHOSPHO1, PI16, PIAS3, PIGZ, PIK3IP1, PIK3R3, PIK3R5, PILRA, PIP5KL1, PIPSL, PJVK, PKD1L1, PKMP3, PKP4P1, PLA2G15, PLA2G4D,
PLAAT4, PLB1, PLBD1, PLCXD3, PLD3, PLEKHA1, PLEKHA4, PLEKHF1, PLEKHG2, PLEKHG4, PLEKHG5, PLEKHN1, PLEKHO1, PLGLB2, PLIN1, PLIN4, PLK5, PLOD1, PLPP1, PLPP7, PLPPR3, PLVAP, PLXNA4, PLXNB3, PLXND1,
PM20D2, PNCK, PNPLA4, PODNL1, PODXL, POGLUT3, POLR1A, POLRMTP1, POM121L1P, POM121L9P, PORCN, POSTN, POTEF, POU4F3, PPBP, PPIAL4A, PPIAP22, PPIAP3, PPIEL, PPP1R14BP3, PPP1R14C, PPP1R42, PPP2R2C, PPT2-EGFL8, PRAF2,
PRB1, PRDM5, PRELID1P1, PRKACA, PRKAG2, PRKCZ, PRKD3, PRKN, PRND, PROS1, PRPH, PRR7, PRRT2, PRRT3, PRRX1, PRSS23, PRSS30P, PRSS33, PRSS35, PRSS51, PRTFDC1, PRTN3, PRX, PSAP, PSAT1P1,
PSD2, PSMC1P2, PSME2, PSME2P2, PTCH1, PTENP1, PTMS, PTPN4, PTPRD, PTPRQ, PTPRS, PVALEF, PYGB, PYGL, PYGO1, PYY, QKI, QPCT, QRICH2, R3HDM1, R3HDM2P1, RAB10, RAB34, RAB36, RAB39B,
RAB40B, RAB4B-EGLN2, RAB7B, RABL2A, RABL2B, RAP2A, RARG, RARRES1, RARRES2P1, RARRES2P4, RASA4B, RASD2, RASL11A, RASL11B, RBBP4P1, RBFOX2, RBM22P3, RBMS3, RCN1, RCN1P1, RCN1P2, RCN3, RCOR2, RDX, RECK,
REEP2, REP15, RFPL1, RFX3, RGPD1, RGPD2, RGPD3, RGPD4, RGPD6, RGS20, RGS9BP, RHBDF2, RHOQ, RHOQP3, RIBC1, RIMS2, RIN1, RMDN2, RNASE10, RNF112, RNF128, RNF138P1, RNF19A, RNF207, RNF215,
RNF224, RNF5P1, RNFT1P3, ROBO1, ROBO2, ROM1, RPE65, RPL10AP2, RPL10AP6, RPL10P15, RPL12P12, RPL12P15, RPL12P19, RPL12P33, RPL12P38, RPL12P41, RPL12P42, RPL12P9, RPL13AP23, RPL13AP25, RPL13AP3, RPL13AP5, RPL13AP7, RPL13P12, RPL13P2,
RPL13P6, RPL15P18, RPL15P20, RPL17P20, RPL17P22, RPL17P33, RPL17P44, RPL18AP16, RPL21P106, RPL21P111, RPL21P116, RPL21P119, RPL21P120, RPL21P131, RPL21P4, RPL21P67, RPL22L1, RPL22P19, RPL23AP37, RPL23AP46, RPL23AP48, RPL23AP49, RPL23AP51, RPL23AP69, RPL23AP95,
RPL23AP96, RPL23AP97, RPL24P2, RPL24P7, RPL24P8, RPL29P12, RPL29P2, RPL29P22, RPL29P23, RPL29P24, RPL29P28, RPL29P30, RPL29P7, RPL31, RPL31P12, RPL31P3, RPL31P50, RPL32P29, RPL32P31, RPL32P9, RPL34P18, RPL34P27, RPL34P31, RPL35P1, RPL36A-HNRNPH2,
RPL36AP29, RPL36AP39, RPL36P2, RPL37A, RPL37AP1, RPL39P5, RPL3P1, RPL3P10, RPL3P11, RPL3P12, RPL3P3, RPL3P4, RPL3P6, RPL3P7, RPL3P8, RPL3P9, RPL4P1, RPL5P1, RPL5P12, RPL5P18, RPL5P20, RPL5P24, RPL5P27, RPL5P29, RPL5P3,
RPL5P30, RPL5P34, RPL5P8, RPL7AP11, RPL7AP25, RPL7AP26, RPL7AP30, RPL7AP4, RPL7AP58, RPL7AP6, RPL7AP60, RPL7L1P1, RPL7P1, RPL7P11, RPL7P15, RPL7P23, RPL7P24, RPL7P37, RPL7P44, RPL7P47, RPL7P61, RPL7P7, RPL8P2, RPL9P18, RPL9P25,
RPL9P31, RPRML, RPS10P2, RPS10P28, RPS10P3, RPS12P23, RPS12P26, RPS12P28, RPS15AP24, RPS15AP38, RPS15AP5, RPS15P5, RPS18P12, RPS18P13, RPS18P9, RPS20P22, RPS20P24, RPS23P1, RPS23P9, RPS24P6, RPS24P8, RPS26P6, RPS27AP1, RPS27AP2, RPS27P15,
RPS27P23, RPS2P28, RPS2P4, RPS2P48, RPS2P55, RPS2P7, RPS3AP22, RPS3AP25, RPS3AP40, RPS3AP41, RPS3AP43, RPS3AP44, RPS3AP49, RPS3AP5, RPS3P6, RPS4XP1, RPS4XP11, RPS4XP13, RPS4XP14, RPS4XP15, RPS4XP18, RPS4XP19, RPS4XP2, RPS4XP20, RPS4XP22,
RPS4XP6, RPS4XP8, RPS6P22, RPS7P10, RPS7P11, RPS7P14, RPS7P4, RPS7P5, RPS7P8, RPS8P10, RPS9, RPSAP1, RPSAP11, RPSAP14, RPSAP17, RPSAP18, RPSAP19, RPSAP2, RPSAP21, RPSAP24, RPSAP29, RPSAP3, RPSAP39, RPSAP41, RPSAP45,
RPSAP47, RPSAP49, RPSAP51, RPSAP54, RPSAP55, RPSAP61, RPSAP63, RPSAP66, RPSAP76, RPSAP8, RPSAP9, RRAS, RSPH1, RSPH14, RSPO3, RSPO4, RSU1, RSU1P1, RTBDN, RTKN, RTL1, RTL5, RTL9, RTN4R, RUSC2,
RWDD4P1, S100A1, S100A13, S100A2, S100A3, S100A4, S100A5, S100A7, S1PR3, SACK1G, SANBR, SAT2, SBSN, SCARB2, SCFD2, SCG2, SCGB3A2, SCML2P2, SCN3A, SCN7A, SCN9A, SCNN1D, SCPEP1, SCTR, SDC1,
SDC3, SDHAP3, SEC14L1, SEC16B, SEL1L3, SELENOM, SELENOW, SEMA3B, SEMA4F, SEMA6B, SEMA6D, SEPHS1P1, SEPTIN10P1, SEPTIN12, SEPTIN2, SEPTIN3, SEPTIN5, SERPINA3, SERPINA5, SERPINE1, SERPINH1, SERPINH1P1, SESN2, SEZ6L, SEZ6L2,
SFRP1, SFRP2, SFTPD, SGCA, SGCB, SGCE, SH2D7, SHC1, SHC1P1, SHC4, SHISA4, SHISA9, SIDT2, SIK3, SIRPA, SIRPB3P, SIRPG, SKIDA1, SLC12A1, SLC13A4, SLC16A2, SLC16A5, SLC16A8, SLC17A6, SLC17A7,
SLC19A3, SLC22A17, SLC24A2, SLC25A1P3, SLC25A41, SLC25A52, SLC25A5P1, SLC25A5P3, SLC25A6P2, SLC27A1, SLC2A12, SLC2A6, SLC30A2, SLC34A2, SLC34A3, SLC35E1P1, SLC35E4, SLC35F2, SLC35F4, SLC38A3, SLC38A4, SLC39A10, SLC44A1, SLC44A3-AS1, SLC45A1,
SLC47A1P1, SLC4A3, SLC5A10, SLC66A3, SLC6A10P, SLC6A16, SLC6A6P1, SLC9B2, SLIT2, SLITRK1, SLITRK5, SLITRK6, SLN, SMAD9, SMARCA1, SMARCAL1, SMARCD3, SMARCE1P6, SMIM17, SMIM45, SMKR1, SMO, SMPX, SMURF2P1, SNAI2,
SNAPC2, SNN, SNRPCP6, SNRPEP2, SNRPEP6, SNRPFP1, SNRPGP2, SNRPN, SNTB2, SNURF, SNX17, SNX18P12, SNX18P13, SNX18P25, SNX18P26, SNX19P2, SNX5P1, SOCS5P2, SORBS3, SORCS1, SORCS2, SOST, SOSTDC1, SOX18, SOX8,
SP7, SPAAR, SPAG1, SPAG16, SPARC, SPATA20, SPATA31E1, SPATA31F1, SPATA45, SPATA6, SPATC1, SPATS2L, SPCS2P4, SPHK1, SPHKAP, SPINK2, SPMAP2, SPOCK3, SPON1, SPSB2, SPTBN4, SRP68P1, SRP68P3, SRPK2P1, SRPX,
SRRM3, SRSF12, SSBP2, SSC5D, SSPOP, SSR3, SSTR3, ST13P13, ST13P18, ST13P19, ST13P5, ST13P6, ST3GAL5, ST6GALNAC4, ST6GALNAC6, STEAP2, STK24P1, STK25, STK36, STK38, SULT2B1, SULT4A1, SUMO1P3, SUN1, SUPT16HP1,
SUSD2, SUSD5, SVIP, SYCE3, SYDE1, SYN1, SYN2, SYNC, SYNDIG1, SYNGAP1, SYNGR1, SYNPR, SYPL1, SYT11, SYTL1, TACR1, TAF1C, TAFA3, TAGLN, TAS1R1, TAS2R15P, TAS2R20, TAS2R31, TAS2R6P, TBC1D10C,
TBC1D21, TBC1D3K, TBC1D3P1, TBC1D3P2, TBX1, TBXA2R, TCF7L1, TCF7L2, TDRP, TEAD2, TECTA, TEK, TENM2, TET1P1, TEX10, TEX21P, TEX22, TEX38, TFAP2E, TFEB, TGFBR2, TGIF1P1, TGM2, TGM3, THAP12P1,
THAP12P2, THBS3, THSD1, TIA1, TIAM1, TIAM2, TIGD4, TIMP2, TINAG, TIPARP, TLE2, TLL1, TLL2, TLR1, TLR10, TLR6, TLR7, TLR8, TM4SF18, TMA16P1, TMA16P2, TMCO4, TMED7-TICAM2, TMEFF1, TMEFF2,
TMEM100, TMEM121, TMEM131, TMEM132C, TMEM132E, TMEM151B, TMEM169, TMEM190, TMEM192, TMEM200C, TMEM217, TMEM221, TMEM25, TMEM253, TMEM256-PLSCR3, TMEM26, TMEM278, TMEM38A, TMEM59L, TMEM63C, TMEM8B, TMEM9, TMIGD3, TMPRSS5, TMSB10,
TMSB4X, TMSB4XP4, TMSB4Y, TMX3, TNC, TNFRSF10C, TNFRSF11B, TNFRSF13C, TNFRSF1A, TNFSF12, TNFSF9, TNNC1, TNNI1, TNNI3K, TNNT1, TNNT2, TNNT3, TNP1, TNRC18P3, TNRC6A, TNS2, TNS3, TOB2, TOR3A, TP53AIP1,
TP53I3, TP53TG3, TP53TG3B, TP53TG3C, TP53TG3D, TP53TG3F, TPBGL, TPM2, TPRX1, TPT1P14, TPT1P2, TPT1P3, TPT1P4, TPT1P5, TPT1P6, TPT1P9, TRAC, TRAF1, TRAF3IP3, TRAM1L1, TRAV41, TRBV26OR9-2, TRERF1, TRIB2, TRIM25,
TRIM46, TRIM54, TRIM55, TRIM74, TRIM9, TRPC1, TRPM8, TSKS, TSNAXIP1, TSPAN1, TSPAN18, TSPAN2, TSPAN9, TSPEAR, TSPYL2, TSPYL3, TTC21A, TTC36, TTC39A, TTC3P1, TTC4P1, TTLL1, TTLL3, TTPA, TTPAL,
TTYH1, TUB, TUBA1A, TUBA3D, TUBA3E, TUBB2BP1, TUBB4A, TUBB4AP1, TUBBP1, TUSC3, TXNDC15, TXNRD3, UACA, UBA1, UBA7, UBBP1, UBE2NL, UBE2Q2P16, UBE2Q2P6, UBE2SP1, UBE2SP2, UBQLN4P1, UBTD1, UCN, ULBP3,
ULK2, UNC13C, UNC93B3, UPF3AP2, UPF3AP3, UPK2, UPK3B, UPP1, UQCRFS1P1, URGCP-MRPS24, USP17L1, USP17L18, USP17L2, USP32P1, USP32P2, USP51, USP8P1, UST, UTS2, UXS1, VASH1, VAX2, VDAC1P12, VGLL4, VIM,
VIP, VMO1, VN1R108P, VN1R110P, VN1R51P, VN1R83P, VN2R19P, VPREB3, VPS37D, VPS45, VSTM2L, VSX1, VTN, VWA7, VWC2L, VWCE, WDFY1, WDR19, WDR35, WDR45BP1, WFDC11, WHRN, WLS, WNT10A, WNT11,
WNT6, WNT8A, WTIP, WWTR1, XPOTP1, XPR1, XRCC6P2, XXYLT1, YBX1P1, YBX1P10, YPEL4, YWHAZP4, YWHAZP6, ZBBX, ZBED3, ZBED5, ZBTB45P1, ZBTB45P2, ZBTB46, ZBTB8OSP2, ZDHHC1, ZDHHC2, ZDHHC8BP, ZFP2, ZFP28,
ZFP36L1, ZFP90, ZKSCAN7, ZMAT1, ZMYND10, ZNF137P, ZNF177, ZNF217, ZNF219, ZNF285BP, ZNF287, ZNF354C, ZNF385C, ZNF415, ZNF425, ZNF467, ZNF469, ZNF470, ZNF491, ZNF492, ZNF502, ZNF513, ZNF514, ZNF541, ZNF558,
ZNF605, ZNF610, ZNF658B, ZNF667, ZNF709, ZNF727, ZNF730, ZNF793, ZNF831, ZNF835, ZNF837, ZNF849P, ZNF890P, ZP3, ZSCAN1, ZSCAN18, ZSCAN23, ZSWIM5P2
